Organism: Sus scrofa
Source: Gene Ontology annotations
Aspect: biological process
Evidence codes: IBA biological aspect of ancestor; IEA electronic annotation; ISS sequence or structural similarity

Genes annotated directly (4):
- ACSL3 (acyl-CoA synthetase long chain family member 3): involved in, IEA
- CLN3 (CLN3 lysosomal/endosomal transmembrane protein, battenin): involved in, IEA
- CNST (consortin, connexin sorting protein): involved in, IEA; IBA
- RACK1 (receptor for activated C kinase 1): involved in, ISS; IEA

GO term: positive regulation of Golgi to plasma membrane protein transport
Any process that activates or increases the frequency, rate or extent of the transport of proteins from the Golgi to the plasma membrane.
Identifier: GO:0042998
Synonyms: up regulation of Golgi to plasma membrane protein transport; up-regulation of Golgi to plasma membrane protein transport; upregulation of Golgi to plasma membrane protein transport
Parent terms: is a regulation of Golgi to plasma membrane protein transport; is a positive regulation of protein transport; is a positive regulation of protein localization to plasma membrane
Regulates: positively regulates Golgi to plasma membrane protein transport
